# Y chromosome deletions

Organism: Homo sapiens
Source: Enrichr library Rare Diseases GeneRIF ARCHS4 Predictions
Set type: genes associated with a disease
Resource: https://www.ncbi.nlm.nih.gov/gene/about-generif

Genes (200):
AC004381.6, AC130709.1, ACKR5, ACSBG2, ACTL7A, ACTL7B, ADAM6, AGR2, AKAP4, AKNAD1, AXDND1, BPIFA3, C10orf120, C10orf62, C11orf42, C16orf78, C18orf63, C20orf141, C20orf173, C21orf140, C2orf78, C3orf22, C9orf50, CABS1, CALR3,
CAPZA3, CCDC188, CCDC196, CCDC54, CFAP144P1, CHCT1, CIMAP1D, COX8C, CRISP2, CTA-246H3.8, CTAGE1, CTC-441N14.4, DBIL5P, DDX4, DMRTC2, DNAJB7, DNAJB8, DNAJC4, DRICH1, DUSP21, EIF4BP8, FAM209A, FAM209B, FNDC8, FSCB,
GARIN1B, GARIN2, GARIN3, GARIN5B, GARIN6, GOLGA6L10, GOLGA6L7, GTF2IP12, GTF2IP20, GTSF1L, H1-7, HMGB4, HOMER2P1, HORMAD2, HSFY1P1, HSFY2, HSPA1L, INCA1, IRGC, KIF2B, KLK2, LELP1, LRRC37A12P, LRRC37A3, LRRC37A6P,
LRRC74A, LRTM3, MEIOC, MROH5, MS4A14, NKX3-1, NPIPB4, NPIPB6, NPIPB7, NPR2, NSUN4, NUP210L, ODF1, OR11K1P, OR2H1, OR7E101P, OR7E104P, OR7E156P, OVOL2, PCSK4, PGK2, PHF7, PPP1R2C, PRM1, PRM2,
PRM3, PRNT, PRR30, PRSS37, PRSS54, RAD21L1, RAD51AP2, RGPD3, RGS22, RNASE11, RNASEH1P2, RNF133, RNF148, RNF151, RP11-1023L17.2, RP11-104H15.12, RP11-1109M24.13, RP11-114H24.2, RP11-1379J22.7, RP11-244K5.6, RP11-249L12.1, RP11-24M17.5, RP11-266L9.3, RP11-360D2.1, RP11-384K6.6,
RP11-404K5.2, RP11-486O13.5, RP11-526D8.7, RP11-527L4.9, RP11-566K19.5, RP11-613H2.1, RP11-798K23.3, RP11-848G14.5, RP11-98J23.1, RP13-254B10.1, RP4-816N1.8, SLC6A10P, SMC1B, SMCP, SOFU1, SOX30, SPACA4, SPANXN1, SPANXN5, SPATA22, SPATA3, SPATA31A1, SPATA31A3, SPATA31A5, SPATA31A6,
SPATA31C1, SPATA31C2, SPATA31D1, SPATA31D5P, SPATA31E1, SPATA31F1, SPATA31F2P, SPATC1, SPEM1, SPO11, SPON2, SPPL2C, SPZ1, SRRM5, SSMEM1, TBATA, TBC1D28, TBC1D3F, TCP11, TDRD1, TEKT5, TEX13D, TEX44, TEX55, TEX56P,
TFF2, TMCO2, TMCO5B, TMEM191A, TMEM191C, TMEM31, TNP1, TPD52L3, TPPP2, TRIM42, TRMT5, TSKS, TSPYL6, TSSK2, TSSK6, TTLL8, TXNDC2, U51561.1, UBE2U, UBQLN3, UBQLNL, USP6, ZCWPW1, ZNF541, ZNRF4
